Organism: Homo sapiens
Source: Gene Ontology annotations
Aspect: biological process
Evidence codes: ISS sequence or structural similarity

Genes annotated directly (1):
- MIR17 (microRNA 17): involved in, ISS (occurs in pulmonary artery)

GO term: positive regulation of connective tissue replacement involved in inflammatory response wound healing
Any process that activates or increases the frequency, rate or extent of wound healing connective tissue replacement, which may be replaced with fibrotic material, that occurs as part of an inflammatory response.
Identifier: GO:1904598
Synonyms: up regulation of connective tissue replacement involved in inflammatory response wound healing; up-regulation of connective tissue replacement involved in inflammatory response wound healing; upregulation of connective tissue replacement involved in inflammatory response wound healing
Parent terms: is a positive regulation of connective tissue replacement
Regulates: positively regulates connective tissue replacement involved in inflammatory response wound healing
